Organism: Bos taurus
Source: Gene Ontology annotations
Aspect: biological process
Evidence codes: IBA biological aspect of ancestor; IEA electronic annotation; IMP mutant phenotype

Genes annotated directly (4):
- PADI6 (peptidyl arginine deiminase 6): involved in, IEA
- DPPA3 (developmental pluripotency associated 3): involved in, IBA
- LOC100126230 (JY-1): involved in, IMP PMID:24501174
- CUL3 (cullin 3): involved in, IEA

GO term: embryonic cleavage
The first few specialized divisions of an activated animal egg.
Identifier: GO:0040016
Parent terms: is a cell division; part of embryo development
